# Hypohidrosis-enamel hypoplasia-palmoplantar keratoderma-intellectual disability syndrome ORPHA:363523

Organism: Homo sapiens
Source: Enrichr library Orphanet Augmented 2021
Set type: genes associated with a disease
Resource: http://www.orphadata.org/

Genes (101):
PJA2, TTC3, ZBTB41, TMEM106B, COPB2, TMEM135, PIBF1, EXOC5, RSPRY1, MAP4K5, NEK1, SNX13, GFPT1, MAN1A2, BBS9, PRRC1, TRIP11, CFAP97, FBXL4, PIK3C2A, OPA1, IBTK, UFL1, TMTC3, ZMYM4,
SLC35F5, ATE1, ARHGAP5, SCRN3, TBCK, SCFD1, CEP290, HACE1, CUL5, ASCC3, RAB3GAP2, USO1, IFT80, SLC30A9, SKIC3, PREPL, SCYL2, USP33, ZZZ3, ARL1, HBS1L, CLCN3, CHM, COG6, VEZT,
MON2, CLOCK, ANKIB1, EEA1, FNDC3A, GOLGA5, LNPK, CSNK1G3, SPATA7, TMF1, SNX14, DENND4C, TBC1D19, MAP4K3, UBR1, LMAN1, ARFGEF2, HECTD1, DMXL1, USP45, ANKRD26, ZNF148, SEC23A, MANEA, CHD9,
PGM3, STAM2, MIB1, COG5, UBA6, ZNF644, GOLM2, CAND1, METTL15, UBR3, NBAS, RAB3GAP1, ZMYM2, SMARCAD1, DNAJC10, PARG, TMEM184C, VPS35, OXR1, PIGN, DPY19L4, TOGARAM1, AKAP11, LMBRD2, VPS50,
SCAMP1
